Disease: Bardet-Biedl syndrome 15
Species: Xenopus laevis
Database: Alliance of Genome Resources disease annotations
Description: A Bardet-Biedl syndrome that has material basis in homozygous mutation in the WDPCP gene on chromosome 2p15.
Identifier: DOID:0110137
Synonyms: BBS15
Parent terms: is a Bardet-Biedl syndrome
Evidence codes: IEA electronic annotation

Associated genes (1):
- wdpcp.L (WD repeat containing planar cell polarity effector L homeolog): implicated via orthology, IEA based on WDPCP (Hsa)
